Organism: Homo sapiens
Source: ChEA3 tissue library, muscle
Content: genes co-expressed with the factor in samples of this tissue

Co-expressed genes (300):
CTNNB1, TNPO1, TWIST1, TENT5A, ADAM17, MIS18BP1, C1GALT1, GOLM1, IL21R, CPS1, ATP2B1, GGH, PAPSS1, RECQL, BIRC2, PRPF40A, ARL6IP1, LRRCC1, SOAT1, PKM, HPS3, CEP57, MAP4K4, NDC80, CDC42,
KIF20B, BRCA2, NAP1L1, CANX, COPB2, PTPRU, RPN1, TM9SF3, MCF2, TMEM123, SP3, WASHC4, UBA6, PSD3, AK5, MASTL, FNDC3A, TIPARP, ZBTB1, SMARCA5, MME, STK17B, COL5A2, TDP1, ZDHHC20,
CHEK1, KLHL11, ELMOD2, SLC25A24, APAF1, HTRA1, HAS2, SMS, KNL1, KCTD3, SNX14, RP11-440D17.6, EXOC1, VPS35, HMMR, ZNF286A, WDHD1, SMARCAD1, GALNT7, ASCC3, DSEL, IFIT5, KLHL9, MYF5, RO60,
SS18, ALCAM, PTCHD4, PAFAH1B2, CENPE, AP3B1, ARHGEF28, ID1, SLC2A13, CENPK, AC009237.17, AC009238.7, CIT, TMX1, APOA5, GNAI3, DNAJC14, POGLUT2, GOPC, CNN3, GSR, DCBLD2, MOB1A, HNRNPC, RP11-366M4.12,
EXOC5, CD109, DZIP1, CCNB2, C18orf54, CAPG, TUT7, CBFB, PDGFC, DKKL1, GNB4, CNPY3, EPS8, COL25A1, HHIPL2, NT5E, SET, BBX, SCARB2, AQR, FAM3C2P, GDI2, KNTC1, REEP3, DUSP4,
CD5L, RAB27B, SACM1L, PTTG1, KIF14, CCDC77, PBK, TBC1D19, SPIN1, NUDT21, RP11-529A4.4, PON2, EIF2S3, SUSD5, GPR151, HHAT, CMTR2, TTK, DLGAP5, TRPC1, ADAM10, FAM76B, CAND1, SARDH, CEP152,
CDK19, PDIA4, PGBD1, GNAI1, CD63, OLFML3, HIP1, UHRF2, HOXA1, SPTLC1, HIF1A, ECT2, ERRFI1, ANO4, BBS7, CENPI, SLC6A15, PDIA6, MPP4, DHX40, WDR36, SNAI2, MIB1, DNAJB14, MAN2A1,
IFT140, PCDHB8, ROBO2, ENPP1, SLC35D1, PTPRG, CEP120, CENPW, MYBL1, ACAP2, PI4K2B, LRRC17, HACD3, WDR75, PLAU, TASOR, POGLUT1, DKK1, CHML, CNOT8, ETNK1, N4BP2, CHD4, DPY19L3, YAP1P1,
RAP1GDS1, AC009238.8, ACP4, MAN1A2, AC009237.16, ZNF260, TMSB10, RP11-382A20.3, TRAFD1, ROBO1, OSBPL9P2, CENPF, TBC1D16, HNRNPF, NIPSNAP1, TM9SF2, RIMBP3, PHF6, ZNF8-ERVK3-1, PCDHB14, SLC36A4, PCLAF, ANKRD28, RLIM, NEK3,
TIAM1, ETAA1, PARP4, OR10V2P, CNTROB, ANXA2, CD164, SDC1, ZNF845, CALR, MUSK, RBBP9, ZZZ3, KIF20A, KDM1A, NEK2, TSPAN6, MELK, SNX32, TRIM5, RAB8A, HOXB8, ZNF300, TWF1, TMTC3,
CCNE2, SLFN12, NUS1P2, DZIP1L, SOCS4, WDR41, MORF4L2, POT1, NPTX2, EXTL2, MSH6, ASPM, WNT5A, LDAH, GNS, MEX3C, ATP7B, GLB1, KLHL2, S100A2, LHFPL2, PPAT, ID3, MATR3, TOP2B,
SPRING1, HSP90B1, PORCN, ATP5PBP1, CCDC14, TBL2, SUPT16H, TRAM1L1, CTD-2116N17.1, MED23, PTPN22, SMIM3, CELSR3, MMD, EIF2AK2, H3P26, NOTCH2, AC004381.6, VGLL4, CH17-140K24.5, SUCO, VMA21, NONO, TLX2, MLPH

Transcription factor: SP7 (Sp7 transcription factor)
